Organism: Mus musculus
Source: Gene Ontology annotations
Aspect: biological process
Evidence codes: IBA biological aspect of ancestor; IEA electronic annotation; ISO sequence orthology

Genes annotated directly (1):
- Il27 (interleukin 27): involved in, IBA; IEA; ISO

Further genes annotated to more specific terms (12):
Ccr7, Socs5, Jak3, Hlx, Ccr2, Irf1, Anxa1, Ccl19, Tnfsf4, Ascl2, Il4ra, Ripk2

GO term: regulation of T-helper 1 cell differentiation
Any process that modulates the frequency, rate or extent of T-helper 1 cell differentiation.
Identifier: GO:0045625
Parent terms: is a regulation of immune effector process; is a regulation of T-helper 1 type immune response; is a regulation of T-helper cell differentiation
Regulates: regulates T-helper 1 cell differentiation
Child terms with annotated genes: negative regulation of T-helper 1 cell differentiation (4); positive regulation of T-helper 1 cell differentiation (8)
